# nuclear mRNA surveillance (GO:0071028)

Organism: Caenorhabditis elegans
Source: WormEnrichr library GO Biological Process 2018
Set type: genes annotated to a Gene Ontology biological process

Genes (10):
C27F2.10, crn-5, eol-1, exos-4.1, exos-4.2, exos-7, exos-8, exos-9, smg-1, smg-2
